Set: hsa-miR-4773
Species: Homo sapiens
Database: Harmonizome dataset TargetScan Predicted Nonconserved microRNA Targets
Link: http://www.targetscan.org/cgi-bin/targetscan/vert_70/targetscan.cgi?mirg=hsa-miR-4773
Set type: microRNA
Association: target gene-microRNA associations predicted using nonconserved miRNA seed sequences
Measurement: association by computational motif search

Genes (607):
HSD17B11, CDKN2C, WDR11, GLIPR1L2, LCOR, SH3YL1, ZNF718, ZNF680, EIF1AX, LANCL1, ANKDD1A, RMDN1, CFLAR, SRSF8, LHCGR, ZBTB14, DBT, DNAH11, IMMT, SPATS1, SEMA3D, PABIR3, KCNE1, ITGAV, FANCD2,
ARHGAP11A, ARMCX2, WDR75, ISOC1, PTBP2, CNIH1, FAM120C, MTRR, MED10, APOBEC3H, XKR6, CRISP1, ZBED11, SFT2D3, DENND1B, ARMC1, CRYM, CYB5R4, TYW1B, ZNF284, KBTBD8, RRP15, TSGA10, TSR2, AHCTF1,
ATXN1, PPP1R1C, ADAMTSL1, CEPT1, LYST, NLRP14, ARMC10, STYX, DYNAP, DTD2, GABRG2, TYW1, MAGEA12, RAP1A, PAN2, STARD4, CMPK2, ONECUT1, CCR1, ZNF280C, SNX13, KIF1B, TRIM33, PSMA5, RABGGTB,
BUB1B, ATRNL1, CHRM2, DCAF17, MTX3, JHY, MPV17L, CAV1, CLXN, ASAP1, C5orf47, PBX4, GID8, MYOZ2, TMC1, SAYSD1, AMIGO2, MICU3, ANXA4, KRTAP4-1, ERC2, TFDP1, MBTPS2, ZFAND1, COPS6,
PTPN11, SMIM14, DLX5, VPS13C, DACH2, MAGEA1, SIK1, DLGAP4, ARF6, SPARCL1, KDM2B, NEMP2, SETBP1, SLC15A1, TAPT1, PAX3, STMN1, ARL5B, AFF2, POLI, MPRIP, ALDH1B1, DEPDC1, CADM1, NCOA4,
BLTP1, HVCN1, TTC28, SNX16, ARHGAP26, ZSCAN31, TRMT1L, CBR4, FBXO28, RBPMS, RBMXL3, SMAD9, RPE, ARHGAP17, PPP1CC, CEACAM7, MLLT10, ZNF662, RFC5, BMPR1A, CPNE8, KRTAP2-1, RHPN2, NFE2L2, PABPC5,
CCDC146, MLIP, FBXO45, SNRPB2, KRABD5, CD200R1, LNPEP, SGCB, BORA, CEP41, MEIG1, TMEM61, ANKRD31, GABRP, CHRFAM7A, CAPN5, GIPC3, GLRX, DUS4L, ST6GALNAC5, OR2H1, SYTL2, LRRTM4, SCGB3A2, CRLS1,
MAGEA5P, C14orf39, VPS26A, KRT26, PARM1, CLU, UGCG, TCEAL4, EMG1, ZNF829, LOC100533997, NUDT21, GALNT6, MBTPS1, ATP2C1, ZNF566, ROBO2, SPTBN4, PRDM9, CRKL, TM7SF3, TWSG1, NEIL3, HSD17B4, FCHO2,
DAZL, INSL5, BRWD1, PATL1, MKRN1, KICS2, CFAP47, CDH6, MTFR2, NUB1, ZCCHC8, MDFI, ANKRD50, RBM6, TRAM1, GNE, TMEM252, PARP12, GNB4, ITIH5, HNF4A, ANKRD46, C5orf24, CLDN8, PRRG1,
TMEM14C, RFXAP, ZNRF2, FEZ2, ZNF24, TXLNB, ATP7A, SRSF12, PLN, TANK, PPFIA1, PCDH18, FUBP1, FABP2, CHMP4C, FBXL22, TAP2, CDC123, ARMC2, KRTAP21-3, AAGAB, CPS1, MAGEA8, CTNND2, KRTAP20-3,
PSAT1, ODAPH, MSI2, TCF19, LINC03122, TULP4, DTNA, CAMTA1, C2orf42, KRT10, TENT2, ABRAXAS2, HINT2, WDR48, HPS6, ELL2, LINC01205, CILP, NTRK2, NOXRED1, UEVLD, COG6, FGF11, RPN1, SLC4A8,
RNF170, FASTKD2, FRZB, PTPN7, GNL3, HEATR1, NDUFAF5, PDE7A, CELF1, GPHN, PRMT5, CASR, SLC14A1, RCBTB1, BTAF1, FOXP1, ZC3H13, PCDHB9, SPIDR, APLF, ASPH, FBXO7, COL17A1, NR2C1, ATP6V1E2,
RASGRP3, RBM39, MLF1, PPP1R17, GARRE1, B4GALNT4, OXCT1, SLC16A6, SLC44A5, TDRD9, RPL23A, EDDM3B, PPIC, SLC26A7, RPGR, VCPKMT, FXN, NMUR2, SLK, MSL2, SUMO2, SLC24A3, H2AZ2, PUM3, DIRC1,
PELI1, SCP2, SPIN3, SPTLC3, KCNH2, MAP3K21, NR2C2, NOL11, AZIN1, WDFY1, RHOJ, MDN1, STAT4, QNG1, CCDC83, MAP4K5, IFIT5, OLFML1, PRUNE1, ZNF527, DAZ1, DAZ2, RNF166, MRPL50, EXT2,
ARHGEF11, PRSS46P, SAMD8, DAZ3, PPTC7, DAZ4, TBCCD1, FUT9, NHLH1, FNIP1, SKP1, DEUP1, PKHD1, CYTIP, ARID1B, KCNQ5, DHTKD1, ACE2, C2CD5, GPAT3, KIF6, LGI1, SNAPC3, WAC, TRHDE,
CLEC4D, TMEM87A, SLC25A12, TMEM185B, MTMR9, BID, HDAC3, ZBTB39, MACC1, PTPRO, DMP1, TLDC2, RFX4, ADAM8, DNAJC3, LINC02902, GNB5, SLC25A11, TRPC5, CFAP210, QPCTL, CAPN7, AFF4, FANCM, NHLRC2,
FGD4, EPHA3, GPHRB, MAGEL2, FHIP1A, CYTH2, FKRP, ACACA, FCRLA, DOK5, STXBP5, SLC35D3, MAP1A, SLC2A2, UQCC3, POLD3, ZNF814, PLS3, ASB14, MAN1A2, THAP1, OR9Q1, LANCL2, WFDC13, NRG1,
SH2D3C, PCMT1, TMEM14EP, COPS9, CLCN3, LRRTM2, ARHGAP28, CHGA, FNBP1L, PALS1, HNRNPA1L2, ARFGEF3, OOSP2, TMEM45B, SOWAHA, SULF2, CALU, ALDH3B2, RUNDC1, CLOCK, SNAP47, C10orf90, DEMA1, TSHZ1, HMGCS2,
MAB21L4, TTF2, KGD4, PRDM13, CHEK1, PEPD, LRRC8B, AKNA, NID1, LTN1, PIP5K1A, ZC3HAV1, C4orf46, AP2B1, DNAI4, CFAP119, PGAP3, AGTPBP1, ZMYM1, MAGEH1, AP1AR, TSPAN7, JUN, PCNX1, FGFR2,
LAMP2, SARNP, KITLG, ZNF322P1, MED26, SEC14L1, NEK2, ZNF704, OR56A1, DPH3, HMGA2, DPPA4, PSMD8, PABIR1, RAD9B, MORC4, UBE2D4, PSMB2, BDKRB2, FGF12, VTA1, LAMP3, LRRC49, OPN3, CEP135,
SYNRG, SIMC1, IGFBP7, AGPS, C3orf70, GAD2, PREP, LIMCH1, CNTNAP4, VWA3B, WBP4, SEMA6D, ZNF438, TNFSF10, CHDH, EDA, SLC23A3, FNBP4, HHLA1, SDE2, CTSO, HERC6, IGF2BP3, ADGRL3, FBXO30,
GABRA5, CDC42SE1, PKIB, LRRC40, TRIM26, C18orf54, SFTA3, ACKR3, CARD9, SIRT1, TNIP2, PAPPA, FCGR1A, PEX11B, SHLD2, ARHGAP5, YAF2, TSTD2, TRIM11, HNRNPLL, PXMP4, WSCD2, ZFP91, PTPRH, LUC7L2,
CENPO, ST8SIA2, MEGF11, GFRA1, BLOC1S6, MARVELD3, CXCR6, MTMR7, GRM5, ITFG2, PTPN18, TCF24, LURAP1L, FCRL3, ITPRID2, ZFAND4, ABCD3, TEX35, MUCL3, RARB, E2F3, TIRAP, ALOX5AP, GLTP, HEATR5A,
PCDH15, YIPF6, ACBD3, MAGEA2, STMN2, ZNF43, CD209, GTF2E1, MCM9, EPOR, PRDM10, RPS6KC1, LEPROTL1, RRAGD, ESR1, SLC4A1, RPAIN, PRSS16, ARB2A, ZNF419, ZC3H12C, MAGEA2B, SERF1B, OTUD6B, SUPT7L,
UPF1, CNR1, PCSK6, CDC42SE2, TBC1D9, CR1, TFCP2
